Organism: Homo sapiens
Source: Harmonizome dataset GeneRIF Biological Term Annotations
Set type: biological term
Association: gene-biological term associations from literature-supported statements describing functions of genes
Measurement: association by literature curation

Genes (1824):
AADAC, ABCA1, ABCA2, ABCA4, ABCB1, ABCB11, ABCB5, ABCC1, ABCC11, ABHD2, ABL1, ACACA, ACADS, ACADVL, ACAN, ACAT1, ACE, ACE2, ACOD1, ACP1, ACP5, ACSL1, ACTG2, ACVR1, ACVR1B,
ADA, ADAM10, ADAM12, ADAM15, ADAM17, ADAMTS13, ADAR, ADARB1, ADCY10, ADCY3, ADCY5, ADCY6, ADCY8, ADCYAP1, ADCYAP1R1, ADIPOQ, ADIPOR1, ADIPOR2, ADM, ADO, ADORA1, ADORA2A, ADORA2B, ADORA3, ADPRS,
ADRA1A, ADRB2, AFP, AGER, AGFG1, AGO2, AGT, AGTR1, AGTR2, AGXT2, AHR, AHSG, AICDA, AIF1, AIFM1, AIMP1, AIP, AKAP1, AKAP13, AKAP5, AKR1A1, AKR1B1, AKR1C3, AKT1, AKT2,
ALAS1, ALB, ALDH1A2, ALDH2, ALOX12, ALOX15, ALOX5, ALOX5AP, ALOXE3, ALPG, AMH, AMPD2, ANG, ANGPT1, ANGPTL4, ANXA1, ANXA2, ANXA3, AP3B1, APBA1, APBA2, APBA3, APBB1, APCS, APEX1,
APLN, APOA1, APOA2, APOB, APOBEC1, APOBEC3G, APOC3, APOE, APOH, APP, APPL1, AQP1, AQP2, AQP5, AR, ARAP1, AREG, ARF1, ARF6, ARG1, ARG2, ARHGEF1, ARRB1, ARRB2, ART4,
ARTN, ASS1, ATF2, ATF3, ATF4, ATG16L1, ATG5, ATP1A1, ATP2B3, ATP5PF, ATP6AP2, ATP6V0A2, ATP6V0C, ATP7A, ATP7B, ATRN, AVP, AVPR2, AXL, AZGP1, B3GAT1, B3GNT1, B4GALT1, BACE1, BACE2,
BACH2, BAX, BCL2, BCL2L1, BCL2L11, BCO1, BCO2, BDKRB1, BDKRB2, BDNF, BECN1, BGN, BIRC3, BIRC5, BIRC7, BMP15, BMP2, BMP4, BMP6, BMPR1A, BMPR2, BMX, BPI, BRAF, BRAP,
BRCA1, BRCA2, BSG, BST2, BTC, BTK, BTLA, BUB1, C1QBP, C1QTNF1, C3, C4A, C4B, C5, C5AR1, CACNA1C, CACNA1G, CACUL1, CALCA, CALCRL, CALM1, CALR, CAMK4, CAMLG, CAMP,
CAPN1, CAPN2, CARD11, CARHSP1, CASP1, CASP3, CASP6, CASP8, CASP9, CASQ2, CASR, CAST, CAT, CAV1, CAVIN1, CAVIN3, CBS, CCL11, CCL13, CCL17, CCL18, CCL19, CCL2, CCL20, CCL21,
CCL22, CCL26, CCL27, CCL28, CCL3, CCL3L1, CCL4, CCL5, CCL7, CCN1, CCN2, CCN3, CCND1, CCNT1, CCR10, CCR2, CCR4, CCR5, CCR6, CCR7, CCR9, CCS, CD14, CD160, CD163,
CD19, CD1C, CD1D, CD209, CD22, CD244, CD247, CD274, CD28, CD34, CD36, CD37, CD38, CD4, CD40, CD40LG, CD44, CD46, CD47, CD48, CD5, CD55, CD63, CD69, CD70,
CD72, CD74, CD80, CD81, CD82, CD83, CD86, CD8A, CD9, CDC42, CDC42EP2, CDH1, CDH11, CDH2, CDK2, CDK4, CDK5R1, CDK9, CDKN1A, CDKN2A, CDKN2C, CEACAM1, CEBPA, CEBPB, CEBPD,
CERK, CERS6, CETP, CFB, CFH, CFL1, CFLAR, CFTR, CGA, CGAS, CH25H, CHAT, CHD1L, CHGA, CHIA, CHIT1, CHRM3, CHRNA4, CHRNA7, CIITA, CIRBP, CIT, CLCA1, CLCN3, CLEC11A,
CLEC12A, CLEC2D, CLEC4A, CLEC5A, CLEC7A, CLEC9A, CLIC1, CLNS1A, CLU, CNR1, CNR2, CNTF, COL10A1, COL17A1, COL18A1, COL1A1, COL1A2, COL2A1, COL3A1, COL4A6, COMMD1, COMT, CP, CPD, CRABP2,
CRBN, CREB1, CREBBP, CREM, CRH, CRHR1, CRHR2, CRLF1, CRLF2, CRP, CRTC1, CRYGD, CS, CSF1, CSF1R, CSF2, CSF3, CSNK2A1, CSNK2B, CST3, CSTF2T, CTCF, CTDP1, CTF1, CTH,
CTLA4, CTNNB1, CTSB, CTSG, CTSH, CTSK, CTSL, CTSS, CX3CL1, CX3CR1, CXCL1, CXCL10, CXCL11, CXCL12, CXCL13, CXCL14, CXCL16, CXCL2, CXCL5, CXCL6, CXCL8, CXCL9, CXCR1, CXCR2, CXCR3,
CXCR4, CXCR5, CYB5A, CYBA, CYBB, CYCS, CYP11A1, CYP11B1, CYP11B2, CYP17A1, CYP19A1, CYP1A2, CYP27B1, CYP2C9, CYP2D6, CYP2E1, CYP4F2, CYP7A1, CYSLTR1, DAOA, DAXX, DAZ1, DBNL, DCANP1, DCK,
DCN, DDAH1, DDAH2, DDC, DDIT3, DDR1, DDX17, DDX21, DDX3X, DEFA1, DEFA3, DEFA5, DEFB1, DEFB103A, DEFB103B, DEFB4A, DGKA, DGKQ, DGKZ, DHODH, DHX15, DHX9, DIAPH1, DICER1, DIO1,
DIO2, DISC1, DLK1, DLL4, DLX1, DMP1, DNAH1, DNM1L, DNM2, DOCK8, DPP4, DRD5, DSG1, DTNBP1, DUOX1, DUOX2, DUSP1, DUX4L1, DYNLL1, DYRK1A, EBAG9, EBI3, EDN1, EEA1, EFEMP1,
EGF, EGFR, EGLN1, EGR1, EIF2AK2, EIF2AK3, EIF2S1, EIF4E, EIF4EBP1, ELANE, ELAVL1, ELK1, ELN, ENG, ENO1, ENPEP, ENPP2, ENTPD1, EOMES, EP300, EPAS1, EPB41L2, EPHA2, EPO, EPOR,
ERBB2, ERCC3, ERCC6, EREG, ERLIN2, ERVW-1, ESR1, ESR2, ESRRA, ESRRG, ETS1, ETV6, F10, F12, F2, F2R, F2RL1, F2RL3, F3, F5, F7, F8, FABP4, FADD, FAM111A,
FAS, FASLG, FASN, FBLN5, FBN1, FBP1, FBRS, FCAR, FCER1A, FCER2, FCGR1A, FCGR2A, FCGR2B, FCGR3A, FCGR3B, FCRL3, FCRLA, FDFT1, FDX1, FECH, FEN1, FERMT3, FFAR2, FGA, FGF19,
FGF2, FGF21, FGF23, FGF7, FGFR1, FGG, FHL2, FIP1L1, FIS1, FLCN, FLG, FLNA, FLNB, FLOT1, FLT1, FLT3, FMR1, FN1, FOS, FOXA2, FOXA3, FOXD1, FOXL2, FOXO1, FOXO3,
FOXP3, FPR1, FPR2, FPR3, FSHB, FSHR, FST, FSTL3, FURIN, FUT8, FYN, FZD5, G6PC2, GABRP, GAD1, GAD2, GADD45G, GADD45GIP1, GALC, GAPDH, GAS6, GAST, GATA1, GATA3, GATA6,
GBF1, GCG, GCH1, GCLC, GDAP1, GDF15, GDF2, GDF5, GDF9, GDNF, GFI1, GGCX, GGT1, GH1, GH2, GHRL, GHSR, GLMN, GLP1R, GLRX, GLS, GLYATL2, GMNN, GNA12, GNAS,
GNB1, GNG2, GNLY, GNRH1, GNRH2, GNRHR, GP1BA, GPA33, GPBAR1, GPD1, GPD2, GPER1, GPI, GPLD1, GPR3, GPR65, GPR68, GRIK4, GRK4, GRM3, GSAP, GSDMB, GSK3A, GSK3B, GSN,
GSTA1, GSTA4, GSTP1, GSTT1, GULP1, GUSB, GZMB, HADHB, HAMP, HAS1, HAS2, HAVCR2, HBA1, HBB, HBEGF, HBG2, HBP1, HCAR1, HCK, HCRT, HDAC1, HDAC6, HDC, HEPN1, HERC5,
HES3, HEXIM1, HGF, HGS, HHAT, HIF1A, HIVEP3, HK3, HLA-A, HLA-B, HLA-C, HLA-DQB1, HLA-DRA, HLA-DRB1, HLA-E, HLA-G, HLX, HMGB1, HMOX1, HNF1A, HNF1B, HNF4A, HNRNPA1, HNRNPH1, HNRNPH1P3,
HNRNPK, HNRNPR, HNRNPU, HOXA10, HOXA2, HOXB7, HP, HPGD, HPSE, HRAS, HRH1, HRH2, HRH4, HSD11B1, HSD11B2, HSD17B1, HSD17B12, HSD17B2, HSD3B2, HSF1, HSH2D, HSP90AA1, HSP90AB1, HSPA1A, HSPA4,
HSPA5, HSPA7, HSPA8, HSPB1, HSPB2, HSPD1, HTR2A, HTR3A, HTT, HVCN1, IAPP, ICAM1, ICAM3, ICOS, ID1, IDH1, IDH2, IDI2, IDO1, IDS, IFIH1, IFIT3, IFN1@, IFNA1, IFNA2,
IFNA4, IFNA8, IFNAR1, IFNAR2, IFNB1, IFNG, IFNGR1, IFNGR2, IFNL1, IFNL3, IFRD1, IGF1, IGF1R, IGF2, IGF2BP1, IGF2R, IGFBP1, IGFBP2, IGFBP3, IGHE, IGIP, IKBKB, IKBKE, IKBKG, IKZF1,
IL10, IL10RA, IL11, IL12A, IL12B, IL12RB1, IL12RB2, IL13, IL13RA1, IL13RA2, IL15, IL15RA, IL16, IL17A, IL17B, IL17D, IL17F, IL17RA, IL18, IL18BP, IL18R1, IL18RAP, IL1A, IL1B, IL1R1,
IL1RN, IL2, IL21, IL21R, IL22, IL22RA1, IL23A, IL23R, IL24, IL25, IL27, IL2RA, IL31, IL32, IL33, IL33R, IL34, IL37, IL4, IL4R, IL5, IL6, IL6R, IL6ST, IL7,
IL9, ILF2, ILF3, ILK, ING4, INHA, INHBA, INHBB, INPP5D, INS, INSL3, INSR, IQGAP1, IRAK1, IRAK3, IRAK4, IRF1, IRF2, IRF3, IRF4, IRF5, IRF7, IRGM, IRS1, IRS2,
ISG15, ISX, ITGA1, ITGA2, ITGA2B, ITGA3, ITGA4, ITGA6, ITGA9, ITGAM, ITGAV, ITGAX, ITGB1, ITGB2, ITGB3, ITGB5, ITIH2, ITK, ITLN1, ITM2B, ITPR1, JAK1, JAK2, JAK3, JAKMIP1,
JCHAIN, JUN, JUNB, JUND, KAT5, KCNH2, KCNJ5, KCNJ8, KCNK3, KCNK9, KDR, KEAP1, KHDRBS1, KHK, KIF11, KIF13A, KIR2DL4, KIR2DS1, KIR3DL2, KISS1, KIT, KITLG, KL, KLF1, KLF15,
KLF2, KLF4, KLF6, KLK3, KLK4, KLK6, KLRB1, KLRD1, KLRK1, KMT2A, KNG1, KRAS, KRT10, L1CAM, LAG3, LAMA3, LAMB1, LAMB3, LAMC2, LAT, LAT2, LCAT, LCN2, LCP2, LDHA,
LDLR, LEP, LEPQTL1, LEPR, LETM1, LGALS1, LGALS3, LGALS9, LHB, LHCGR, LIF, LILRA4, LILRB1, LILRB3, LIN28A, LIPC, LIPH, LITAF, LMNA, LONP1, LOX, LPAR1, LPAR2, LPAR3, LPIN1,
LPIN2, LPL, LRAT, LRP1, LRP2, LRRC32, LRRFIP2, LRRTM3, LTA, LTA4H, LTB, LTB4R, LTB4R2, LTBP1, LTC4S, LTF, LURAP1, LY9, LYN, LYNX1, LYZ, MAD2L1, MAF, MAGEC2, MAGI2,
MAMLD1, MAOA, MAP1LC3A, MAP2K1, MAP2K2, MAP2K3, MAP2K4, MAP2K6, MAP3K5, MAP3K7, MAP3K8, MAPK1, MAPK11, MAPK13, MAPK14, MAPK3, MAPK8, MAPK8IP1, MAPK9, MAPKAPK2, MAPT, MASP1, MAT2A, MAVS, MBL2,
MC1R, MC4R, MC5R, MCL1, MDK, MDM2, ME1, MED1, MED8, MEF2A, MEFV, MERTK, MET, MFF, MFGE8, MFN1, MGAT3, MGMT, MIA, MICA, MICAL1, MICB, MIF, MIR10A, MIR122,
MIR124-1, MIR125A, MIR132, MIR144, MIR145, MIR146A, MIR148A, MIR150, MIR155, MIR17, MIR181C, MIR184, MIR187, MIR18A, MIR199A1, MIR19A, MIR200C, MIR21, MIR210, MIR223, MIR26A1, MIR29A, MIR30C1, MIR30C2, MIR31,
MIR320A, MIR377, MIR378A, MIR574, MIRLET7E, MIRLET7F1, MITF, MLANA, MLXIPL, MMP1, MMP12, MMP13, MMP14, MMP2, MMP28, MMP3, MMP7, MMP8, MMP9, MOCS2, MOK, MON2, MPO, MPST, MRAP,
MRC1, MRPL36, MRRF, MS4A6A, MSN, MSR1, MST1, MST1R, MT-TL2, MT3, MTA1, MTAP, MTHFR, MTM1, MTMR3, MTOR, MTRFR, MTTP, MUC1, MUC16, MUC17, MUC2, MUC4, MUC5AC, MUC5B,
MVP, MX1, MYC, MYD88, MYH9, NAMPT, NANOG, NANOS2, NCAM1, NCF1, NCF1B, NCF1C, NCF2, NCF4, NCOA1, NCOA2, NCOA3, NCR1, NCR2, NCSTN, NDN, NDRG2, NDUFA1, NDUFV1, NEAT1,
NFATC1, NFATC2, NFE2L2, NFKB1, NFKBIA, NFKBIZ, NGF, NGFR, NKRF, NLRP1, NLRP12, NLRP3, NLRX1, NMT1, NOD1, NOD2, NOP16, NOS1, NOS2, NOS3, NOTCH1, NOX1, NOX3, NOX4, NOX5,
NPC1, NPPA, NPPB, NPPC, NPR2, NPSR1, NPY, NPY1R, NR0B2, NR1D1, NR1H3, NR1H4, NR2C2, NR3C1, NR3C2, NR4A1, NR4A2, NR5A1, NR5A2, NRG1, NRIP1, NRP1, NSG1, NT5C2, NT5E,
NTMT1, NTMT2, NTN1, NTRK2, NTS, NUCLEOLIN, NUPR1, NUS1, ODC1, OGG1, OGT, OLIG2, OLR1, OPHN1, OPRD1, OPRK1, OPRL1, OPRM1, ORAI1, OSM, OSMR, OTOGL, OVGP1, OXT, OXTR,
P2RX1, P2RX4, P2RX7, P2RY1, P2RY11, P2RY14, P2RY6, PA2G4, PABPC1, PAEP, PAFAH1B1, PAK1, PAK4, PAM, PANX1, PAPPA, PARK7, PARP4, PAX6, PCBP1, PCIF1, PCP4, PCSK1, PCSK9, PDCD1,
PDCD1LG2, PDCD4, PDCD6IP, PDE4A, PDE4B, PDE7A, PDE8B, PDGFA, PDGFB, PDGFD, PDGFRA, PDGFRB, PDIA3, PDK1, PDK2, PDLIM2, PDSS1, PDSS2, PEBP1, PECAM1, PELP1, PENK, PFKFB3, PGF, PGK1,
PGR, PHKA1, PHLPP1, PI3, PI4KA, PIAS4, PIBF1, PIGR, PIK3C3, PIK3CA, PIK3CB, PIK3CD, PIK3CG, PIK3R1, PIK3R2, PIKFYVE, PIM1, PIM2, PIM3, PIN1, PINK1, PIP4K2A, PIP5K1A, PIP5K1C, PITX2,
PLA2G10, PLA2G12A, PLA2G1B, PLA2G2A, PLA2G2E, PLA2G3, PLA2G4A, PLA2G6, PLA2G7, PLAT, PLAU, PLAUR, PLCB3, PLCG2, PLD1, PLD2, PLD6, PLG, PLIN2, PLOD2, PLPP1, PLTP, PLXNB1, PMEL, PML,
PMS2, POLB, POLDIP2, POLG, POLG2, POLR2A, POMC, PON1, PON2, PON3, POSTN, POT1, POU5F1, PPARA, PPARD, PPARG, PPARGC1A, PPARGC1B, PPIA, PPM1D, PPP2R1A, PPP2R2B, PRDX3, PRDX4, PRDX5,
PRF1, PRG2, PRG4, PRKAA1, PRKAA2, PRKAB1, PRKACA, PRKACB, PRKCA, PRKCB, PRKCD, PRKCE, PRKCH, PRKCI, PRKCQ, PRKCZ, PRKD1, PRKD2, PRKN, PRKRA, PRL, PRNP, PROC, PRSS8, PRTN3,
PSEN1, PSEN2, PTAFR, PTBP1, PTGDR, PTGDR2, PTGDS, PTGER1, PTGER2, PTGER3, PTGER4, PTGES, PTGES2, PTGFR, PTGIR, PTGIS, PTGS1, PTGS2, PTHLH, PTK2, PTK2B, PTN, PTP4A1, PTPA, PTPN1,
PTPN11, PTPN13, PTPN2, PTPN22, PTPN6, PTPRC, PTX3, PVR, PXN, PYCARD, QKI, RAB11A, RAB27A, RAB5A, RAB7A, RAB7B, RAC1, RAC2, RAC3, RACK1, RAF1, RAMP1, RAMP2, RAN, RAPGEF3,
RAPGEF4, RARA, RASD2, RASGRF1, RASGRP1, RASSF1, RBM8A, RBP4, RCC1, RDH10, RDH16, REL, RELA, RELB, REN, RER1, REST, RET, RETN, RETNLB, RFC1, RGS2, RHCE, RHOA, RIGI,
RIPK1, RIPK2, RNASE3, RNF11, RNF114, ROBO3, ROCK1, ROCK2, ROMO1, RORC, RPE65, RPS6KA3, RPS6KA4, RPS6KA5, RPS6KB1, RSAD2, RTRAF, RUNX1, RUNX1T1, RUNX2, RUNX3, RWDD3, RXFP1, RXFP2, RXRA,
RYR1, S100A10, S100A12, S100A4, S100A7, S100A8, S100A9, S100B, S1PR1, S1PR2, S1PR3, SAA1, SAA2, SBDS, SCARB1, SCG2, SCGB1A1, SCGB3A2, SCN5A, SCNN1A, SDC1, SDC2, SDC4, SDHB, SELE,
SELENOP, SELENOS, SELP, SEMA4D, SEMA7A, SEPSECS, SERPINA1, SERPINB3, SERPINB4, SERPINB5, SERPINE1, SERPINF1, SERPINH1, SET, SF3A1, SFTPA1, SFTPB, SFTPD, SGPL1, SH2D1A, SH2D1B, SH2D3C, SHBG, SHC1, SHH,
SIGLEC5, SIGLEC8, SIGLEC9, SIKE1, SIRPA, SIRT1, SIRT3, SIRT6, SKAP1, SLAMF1, SLAMF6, SLC10A2, SLC14A1, SLC1A1, SLC22A3, SLC22A5, SLC23A1, SLC25A4, SLC25A47, SLC26A4, SLC29A1, SLC2A1, SLC2A3, SLC2A4, SLC31A1,
SLC3A2, SLC4A2, SLC6A4, SLC7A1, SLC7A2, SLC7A5, SLC8A1, SLC8A3, SLC8B1, SLC9A1, SLPI, SLURP1, SMAD1, SMAD2, SMAD3, SMAD5, SMAD7, SMAD9, SMARCA4, SMARCB1, SMOX, SMPD1, SNAI1, SNAI2, SNAP23,
SNAP25, SNAPIN, SNCA, SNRNP70, SOCS1, SOCS2, SOCS3, SOD1, SOD2, SOD3, SORL1, SORT1, SOST, SOX2, SOX9, SP100, SPARC, SPATA17, SPATA2, SPG21, SPHK1, SPI1, SPIB, SPP1, SPTB,
SQSTM1, SRC, SRD5A1, SRD5A2, SRD5A3, SRSF1, SRSF2, SRSF4, SRSF5, SRSF6, SRSF7, SRXN1, SSB, SST, STAR, STAT1, STAT3, STAT5A, STAT5B, STAT6, STC1, STIM1, STING1, STMN1, STOML2,
STS, SUCNR1, SULT2A1, SUMO1, SUSD6, SYK, SYNCRIP, SYVN1, TAC1, TACR1, TAFAZZIN, TAL1, TAP1, TAP2, TARBP2, TARDBP, TAX1BP1, TBK1, TBP, TBX21, TBXA2R, TBXAS1, TCF7, TCF7L2, TEK,
TEP1, TERT, TET2, TFF3, TFG, TFPI, TFPI2, TFR2, TFRC, TG, TGFA, TGFB1, TGFB1I1, TGFB2, TGFB3, TGFBI, TGFBR1, TGFBR2, TGM1, TGM2, TH, THAP12, THBD, THBS1, THNSL2,
THPO, TICAM1, TIGIT, TIMD4, TIMP1, TIMP2, TIMP3, TIRAP, TLR1, TLR2, TLR3, TLR4, TLR5, TLR6, TLR7, TLR8, TLR9, TMPRSS11D, TMSB10, TNC, TNF, TNFAIP3, TNFAIP6, TNFRSF11B, TNFRSF12A,
TNFRSF13B, TNFRSF13C, TNFRSF17, TNFRSF1A, TNFRSF1B, TNFRSF25, TNFRSF4, TNFRSF6B, TNFRSF8, TNFRSF9, TNFSF10, TNFSF11, TNFSF12, TNFSF13, TNFSF13B, TNFSF14, TNFSF15, TNFSF18, TNFSF4, TNFSF8, TNFSF9, TNNC1, TNPO1, TNS1, TOM1L1,
TOPORS, TP53, TP63, TP73, TPH2, TPI1, TPM2, TPM3, TPP1, TPSAB1, TPT1, TRA, TRAF2, TRAF3, TRAF3IP2, TRAF6, TRD, TREM1, TREM2, TRERF1, TREX1, TRG, TRIB2, TRIB3, TRIM11,
TRIM21, TRIM22, TRIM25, TRIM32, TRIM68, TRPC3, TRPC6, TRPM2, TRPM4, TRPM7, TRPM8, TRPV1, TRPV4, TRPV6, TSC1, TSC2, TSC22D3, TSG101, TSHR, TSLP, TSPO, TTC19, TTK, TTR, TUBA1A,
TUT1, TUT4, TWIST1, TWNK, TXN, TXNDC5, TXNIP, TYK2, TYMP, TYR, TYRP1, UBE2I, UBQLN1, UCN, UCN2, UCN3, UCP1, UCP2, UCP3, UGDH, UGGT1, UGT1A9, USF1, USF2, USP10,
USP25, USP5, VAMP7, VASH1, VAV1, VAV3, VCAM1, VCAN, VDAC3, VDR, VEGFA, VEGFD, VHL, VIM, VIP, VKORC1, VNN1, VNN2, VPS18, VSIG4, VSNL1, VWF, WASF3, WNT1, WNT2,
WNT3A, WNT5A, WNT7B, WRN, XBP1, XDH, XPO1, XRCC5, XRCC6, YBX1, YWHAB, YY1, ZBTB16, ZBTB7A, ZBTB7B, ZC3H12A, ZC3HAV1, ZEB1, ZFP36, ZFPM1, ZFYVE26, ZNF143, ZNF175, ZNF366

Gene set: production
